Organism: Drosophila melanogaster
Source: Alliance of Genome Resources disease annotations
Evidence codes: IEA electronic annotation

Associated genes (30):
- Apc (APC-like): implicated via orthology, IEA based on APC (Hsa)
- Apc2 (Adenomatous polyposis coli 2): implicated via orthology, IEA based on APC (Hsa)
- Cat (Catalase): marker via orthology, IEA based on CAT (Hsa)
- CatB (Catalase B): marker via orthology, IEA based on CAT (Hsa)
- Cdk12 (Cyclin-dependent kinase 12): marker via orthology, IEA based on CDK12 (Hsa)
- emb (embargoed): marker via orthology, IEA based on XPO1 (Hsa)
- Gpxl (Glutathione peroxidase-like): marker via orthology, IEA based on GPX1 (Hsa)
- Gtpx (Glutathione peroxidase homolog with thioredoxin peroxidase activity): marker via orthology, IEA based on GPX4 (Hsa)
- hbn (homeobrain): marker via orthology, IEA based on ALX4 (Hsa)
- hyd (hyperplastic discs): implicated via orthology, IEA based on UBR5 (Hsa)
- JhI-21 (Juvenile hormone Inducible-21): marker via orthology, IEA based on SLC7A5 (Hsa)
- ldd (lipid droplet defective): implicated via orthology, IEA based on ABCA13 (Hsa)
- Mkk4 (MAP kinase kinase 4): marker via orthology, IEA based on MAP2K4 (Hsa)
- mnd (minidiscs): marker via orthology, IEA based on SLC7A5 (Hsa)
- osa (osa): marker via orthology, IEA based on ARID1A (Hsa)
- p38a (p38a MAP kinase): marker via orthology, IEA based on MAPK14 (Hsa)
- p38b (p38b MAP kinase): marker via orthology, IEA based on MAPK14 (Hsa)
- p53 (p53): implicated via orthology, IEA based on TP53 (Hsa)
- PolE1 (DNA polymerase epsilon subunit 1): implicated via orthology, IEA based on POL2 (Sce)
- Pph13 (PvuII-PstI homology 13): marker via orthology, IEA based on ALX4 (Hsa)
- Ptp36E (Protein tyrosine phosphatase 36E): marker via orthology, IEA based on PTPRA (Hsa)
- Ptp99A (Protein tyrosine phosphatase 99A): marker via orthology, IEA based on PTPRZ1 (Hsa)
- Rac1 (Rac1): marker via orthology, IEA based on RAC1 (Hsa)
- Rac2 (Rac2): marker via orthology, IEA based on RAC1 (Hsa)
- Rb97D (Ribonuclear protein at 97D): marker via orthology, IEA based on HNRNPA0 (Hsa)
- Rbp4 (RNA-binding protein 4): marker via orthology, IEA based on HNRNPA0 (Hsa)
- RNaseX25 (Ribonuclease X25): marker via orthology, IEA based on RNASET2 (Hsa)
- Rtel1 (Regulator of telomere elongation helicase 1): implicated via orthology, IEA based on RTEL1 (Hsa)
- Stat92E (Signal-transducer and activator of transcription protein at 92E): marker via orthology, IEA based on STAT5A (Hsa), STAT5B (Hsa), STAT6 (Hsa)
- trr (trithorax-related): implicated via orthology, IEA based on KMT2D (Hsa)

Further genes annotated to more specific terms (4):
ci, XRCC1, mys, smo

Disease: gastric adenocarcinoma
A stomach carcinoma that derives from epithelial cells of glandular origin.
Identifier: DOID:3717
Synonyms: adenocarcinoma of stomach; cancer of stomach, adenocarcinoma; stomach adenocarcinoma
Parent terms: is a adenocarcinoma; is a stomach carcinoma
Child terms with annotated genes: gastric papillary adenocarcinoma (2); gastric diffuse adenocarcinoma (1); gastric cardia adenocarcinoma (1); gastric tubular adenocarcinoma (2)
